Organism: Macaca mulatta
Source: Gene Ontology annotations
Aspect: cellular component
Evidence codes: IBA biological aspect of ancestor; IEA electronic annotation; ISS sequence or structural similarity

Genes annotated directly (3):
- NLRP3 (NLR family pyrin domain containing 3): part of, IEA; ISS
- NLRP9 (NLR family pyrin domain containing 9): part of, IEA; IBA
- NLRP6 (NLR family pyrin domain containing 6): part of, IBA; IEA

Genes annotated directly: part of, IEA (11):
- NLRC4 (NLR family CARD domain containing 4)
- CASP4 (caspase 4)
- MEFV (MEFV innate immunity regulator, pyrin)
- PYCARD (PYD and CARD domain containing)
- AIM2 (absent in melanoma 2)
- NLRP1 (NLR family pyrin domain containing 1)
- DHX33 (DEAH-box helicase 33)
- LOC718594 (caspase recruitment domain-containing protein 8)
- CASP5 (caspase 5)
- CASP12 (caspase 12)
- LOC706568 (caspase-1)

Further genes annotated to more specific terms (3):
- GSDMD (gasdermin D)
- LOC718576
- NAIP (NLR family apoptosis inhibitory protein)

GO term: canonical inflammasome complex
A cytosolic protein complex that is capable of activating caspase-1.
Identifier: GO:0061702
Parent terms: is a protein-containing complex; part of cytosol
Child terms with annotated genes: IPAF inflammasome complex (4); NLRP1 inflammasome complex (4); NLRP3 inflammasome complex (9); AIM2 inflammasome complex (4); NLRP6 inflammasome complex (2)
